GO term: laminin-521 trimer
Species: Canis lupus familiaris
Database: Gene Ontology annotations
Description: A laminin complex composed of alpha5, beta2 and gamma1 polypeptide chains.
Identifier: GO:0043260
Synonyms: laminin-11 complex; laminin-521 complex
Parent terms: is a laminin trimer
Aspect: cellular component
Evidence codes: IEA electronic annotation

Genes annotated directly (1):
- LAMC1 (laminin subunit gamma 1): part of, IEA
